Organism: Schizosaccharomyces pombe
Source: PomBase single-locus phenotype annotations

Genes whose perturbation gives this phenotype (7):
- tri1 (CAF1 family ribonuclease): tri1delta (deletion, cell growth assay) PMID:24095277
- prp16 (ATP-dependent RNA helicase Prp16): prp16-2 (partial_amino_acid_deletion, Not assayed or wild type, Chromatin immunoprecipitation experiment) PMID:28231281
- tas3 (RITS complex subunit 3): tas3-W265A,G266A (amino_acid_mutation, Not assayed or wild type, Other) PMID:17531816
- hht3 (histone H3 h3.3): hht3-K9M (amino_acid_mutation, Not assayed or wild type, reporter gene assay) PMID:27648579
- hht2 (histone H3 h3.2): hht2-K9M (amino_acid_mutation, Not assayed or wild type, reporter gene assay) PMID:27648579
- hht1 (histone H3 h3.1): hht1-K9M (amino_acid_mutation, Not assayed or wild type, reporter gene assay) PMID:27648579
- rik1 (CLRC ubiquitin ligase complex WD repeat protein Rik1): rik1- (unknown, Not assayed or wild type, microscopy) PMID:12928332

Further genes annotated to more specific terms (3):
- ago1 (argonaute)
- mkt1 (post-transcriptional RNA stability regulator Mkt1)
- cpn1 (caprin)

Phenotype: abnormal heterochromatin assembly at centromere outer repeat during vegetative growth
A cellular process phenotype observed in the vegetative growth phase of the life cycle in which heterochromatin assembly is abnormal in centromere outer repeat regions. Heterochromatin assembly is the assembly of chromatin into a compact and highly condensed form that is often, but not always, transcriptionally silent.
Identifier: FYPO:0003098
Synonyms: abnormal heterochromatin assembly at centromere outer repeat at centromere otr during vegetative growth; abnormal heterochromatin assembly at centromere outer repeat at centromeric outer repeat during vegetative growth; abnormal heterochromatin formation at centromere outer repeat during vegetative growth
Parent terms: is a abnormal heterochromatin assembly
Child terms with annotated genes: abolished heterochromatin assembly involved in chromatin silencing at centromere outer repeat (1); decreased heterochromatin assembly at centromere outer repeat during vegetative growth (3)
